Organism: Homo sapiens
Source: Probes & Drugs

Targets (7):
- DACA: inhibitor; drug target
- DACB: inhibitor; drug target
- DACC: inhibitor; drug target
- FTSI: inhibitor; drug target
- MRCA: inhibitor; drug target
- MRCB: inhibitor; drug target
- MRDA: inhibitor; drug target

Compound: TEMOCILLIN
